# Fungal Lung Diseases

Organism: Mus musculus
Source: Rat Genome Database disease ontology annotations
Evidence codes: IAGP association of genotype and phenotype; IEP expression pattern; IMP mutant phenotype; ISO sequence orthology

Pulmonary diseases caused by fungal infections, usually through hematogenous spread.

Genes annotated directly (9):
- Ccl7 (C-C motif chemokine ligand 7): IEP PMID:20045013
- Gata2 (GATA binding protein 2): ISO PMID:16774119
- Hc (hemolytic complement): IAGP PMID:2612053
- Il13 (interleukin 13): IEP PMID:19752036; ISO PMID:16544260
- Il33 (interleukin 33): IEP PMID:25746970
- Nos2 (nitric oxide synthase 2, inducible): ISO PMID:10639453
- Sftpa1 (surfactant associated protein A1): susceptibility, IMP PMID:20413160
- Sftpd (surfactant associated protein D): ISO PMID:20413160 | susceptibility, IMP PMID:20413160
- Tnf (tumor necrosis factor): ISO PMID:16544260

Further genes annotated to more specific terms (53):
Ager Azin1 C3 Ccl17 Ccl19 Ccl2 Ccl20 Ccr1 Ccr2 Ccr6 Ccr7 Cd209d Cd40 Cftr Chia1 Chit1 Clec1a Clec7a Crp Csf2 Cxcr3 Cybb Cyp2c38 Dennd1b Elane
Fgf2 Gc H2-Ab1 H2-Eb1 Icam1 Ighe Il15 Il17a Il1a Il1b Il23a Itih4 Mbl1 Mbl2 Muc1 Plat Ptgdr2 Ptx3 S100b Sftpb Sftpc Tlr1 Tlr2 Tlr4 Tlr6
Tlr9 Tnfrsf1a Vegfa

Identifier: DOID:9005724
Synonyms: Fungal Lung Disease; fungal lung infectious disease; Pulmonary Fungal Disease; Pulmonary Fungal Diseases; Pulmonary Fungal Infection; Pulmonary Fungal Infections
Parent terms: is a fungal infectious disease; is a lung disease; is a Respiratory Tract Infections
Child terms with annotated genes: pneumocystosis (15); blastomycosis (1); aspergillosis (45)
